Organism: Drosophila melanogaster
Source: Alliance of Genome Resources disease annotations
Evidence codes: IEA electronic annotation

Associated genes (1):
- CG10939 (uncharacterized protein): implicated, CEC (P{TRiP.HMC06036}unspecified) PMID:31364377; CEC (CG10939<5a>) PMID:31364377 | implicated via orthology, IEA based on NHERF1 (Hsa)

Disease: hypophosphatemic nephrolithiasis/osteoporosis 2
A hypophosphatemic nephrolithiasis/osteoporosis that has material basis in heterozygous mutation in the SLC9A3R1 gene on chromosome 17q25.1.
Identifier: DOID:0080078
Synonyms: NHERF1-RELATED CONDITION; NPHLOP2
Parent terms: is a autosomal dominant disease; is a hypophosphatemic nephrolithiasis/osteoporosis; is a renal tubular transport disease
